Relations of Saccharomyces cerevisiae CMD1 in curated interaction databases, through Pathway Commons

CMD1 interacts with ACO1 (IntAct/BioGRID) [PMID 16554755]; CAP1 (IntAct) [PMID 16429126]; CAP2 (IntAct) [PMID 16429126]; CHC1 (IntAct) [PMID 11805837, 16429126]; CNA1 (IntAct/BioGRID) [PMID 10373463, 11805837, 16429126, 16554755, 20489023, 22280008]; COX20 (BioGRID) [PMID 11474067]; ESS1 (IntAct/BioGRID) [PMID 16606443]; FAS1 (IntAct) [PMID 11805837]; FPR2 (IntAct) [PMID 21179020]; GAD1 (BioGRID) [PMID 11031268]; IMD4 (IntAct) [PMID 16429126]; KTI12 (BioGRID) [PMID 28872616]; MCM5 (IntAct/BioGRID) [PMID 16429126]; MCM7 (IntAct) [PMID 16429126]; MLC1 (IntAct/BioGRID) [PMID 11805837, 16429126, 16554755, 18719252]; MSH4 (BioGRID) [PMID 11474067]; NAB2 (BioGRID) [PMID 19840948]; PGM2 (IntAct/BioGRID) [PMID 11805837]; PWP1 (IntAct/BioGRID) [PMID 16429126]; RAD53 (IntAct) [PMID 16429126]; RPN1 (IntAct) [PMID 16429126]; SLF1 (BioGRID) [PMID 22271760]; SOD1 (IntAct/BioGRID) [PMID 11805837, 16554755]; TOM1 (BioGRID) [PMID 27552055]; TPM1 (BioGRID) [PMID 11474067].
CMD1 interacts with UBA1 (IntAct/BioGRID) [PMID 11805837].
CMD1 is in a complex with MLC1 (IntAct) [PMID 14681455, 24467403].